Set: Mouse 50 Vip
Species: Mus musculus
Database: Enrichr library Allen Brain Atlas 10x scRNA 2021
Set type: marker genes of a cell type
Resource: https://portal.brain-map.org/

Up-regulated or higher (12):
- Gpd1 (glycerol-3-phosphate dehydrogenase 1 (soluble))
- Glra2 (glycine receptor, alpha 2 subunit)
- Ccnd2 (cyclin D2)
- Dlx1 (distal-less homeobox 1)
- Asic1 (acid-sensing ion channel 1)
- Dennd2a (DENN domain containing 2A)
- Ap1s2 (adaptor-related protein complex 1, sigma 2 subunit)
- Rgs8 (regulator of G-protein signaling 8)
- Socs2 (suppressor of cytokine signaling 2)
- Igsf3 (immunoglobulin superfamily, member 3)
- Tcerg1l (transcription elongation regulator 1-like)
- Olfm2 (olfactomedin 2)

Down-regulated or lower (94):
- Adgrb1 (adhesion G protein-coupled receptor B1)
- Ak5 (adenylate kinase 5)
- Aplp1 (amyloid beta precursor like protein 1)
- Arhgap44 (Rho GTPase activating protein 44)
- Arhgef9 (CDC42 guanine nucleotide exchange factor 9)
- B4galt6 (UDP-Gal:betaGlcNAc beta 1,4-galactosyltransferase, polypeptide 6)
- Bbln (bublin coiled coil protein)
- Bmerb1 (bMERB domain containing 1)
- Brinp1 (bone morphogenic protein/retinoic acid inducible neural specific 1)
- Bsn (bassoon)
- Cadm3 (cell adhesion molecule 3)
- Calr (calreticulin)
- Camk1d (calcium/calmodulin-dependent protein kinase ID)
- Cdr1os (cerebellar degeneration related antigen 1, opposite strand)
- Ctxn1 (cortexin 1)
- Cx3cl1 (C-X3-C motif chemokine ligand 1)
- Dgki (diacylglycerol kinase, iota)
- Dlg4 (discs large MAGUK scaffold protein 4)
- Dnm1 (dynamin 1)
- Dynlt2a2 (dynein light chain Tctex-type 2A2)
- Eef1a2 (eukaryotic translation elongation factor 1 alpha 2)
- Efr3a (EFR3 homolog A)
- Eno2 (enolase 2, gamma neuronal)
- Epha5 (Eph receptor A5)
- Faim2 (Fas apoptotic inhibitory molecule 2)
- Fam168a (family with sequence similarity 168, member A)
- Fam81a (family with sequence similarity 81, member A)
- Frrs1l (ferric-chelate reductase 1 like)
- Ghitm (growth hormone inducible transmembrane protein)
- Gls (glutaminase)
- Gng13 (guanine nucleotide binding protein (G protein), gamma 13)
- Got1 (glutamic-oxaloacetic transaminase 1, soluble)
- Gria3 (glutamate receptor, ionotropic, AMPA3 (alpha 3))
- Grin2a (glutamate receptor, ionotropic, NMDA2A (epsilon 1))
- Ina (internexin neuronal intermediate filament protein, alpha)
- Ipo8 (importin 8)
- Itm2b (integral membrane protein 2B)
- Kcnab2 (potassium voltage-gated channel, shaker-related subfamily, beta member 2)
- Kcnd2 (potassium voltage-gated channel, Shal-related family, member 2)
- Kcnma1 (potassium large conductance calcium-activated channel, subfamily M, alpha member 1)
- Kcnq2 (potassium voltage-gated channel, subfamily Q, member 2)
- Kcnq3 (potassium voltage-gated channel, subfamily Q, member 3)
- Khdrbs3 (KH domain containing, RNA binding, signal transduction associated 3)
- Klhl29 (kelch-like 29)
- Ldb2 (LIM domain binding 2)
- Lpgat1 (lysophosphatidylglycerol acyltransferase 1)
- Map1a (microtubule-associated protein 1 A)
- Map2k4 (mitogen-activated protein kinase kinase 4)
- Mif (macrophage migration inhibitory factor (glycosylation-inhibiting factor))
- Mmd (monocyte to macrophage differentiation-associated)
- Mmp16 (matrix metallopeptidase 16)
- Myo5a (myosin VA)
- Nlk (nemo like kinase)
- Nmt2 (N-myristoyltransferase 2)
- Nos1ap (nitric oxide synthase 1 (neuronal) adaptor protein)
- Nrsn1 (neurensin 1)
- Ogfrl1 (opioid growth factor receptor-like 1)
- Pde4dip (phosphodiesterase 4D interacting protein (myomegalin))
- Pex5l (peroxisomal biogenesis factor 5-like)
- Phyhip (phytanoyl-CoA hydroxylase interacting protein)
- Ppp2r2b (protein phosphatase 2, regulatory subunit B, beta)
- Ppp2r2c (protein phosphatase 2, regulatory subunit B, gamma)
- Prickle2 (prickle planar cell polarity protein 2)
- Prkacb (protein kinase, cAMP dependent, catalytic, beta)
- Ralyl (RALY RNA binding protein-like)
- Rangap1 (RAN GTPase activating protein 1)
- Rbfox2 (RNA binding protein, fox-1 homolog (C. elegans) 2)
- Reps2 (RALBP1 associated Eps domain containing protein 2)
- Scn1b (sodium channel, voltage-gated, type I, beta)
- Scn2b (sodium channel, voltage-gated, type II, beta)
- Scn8a (sodium channel, voltage-gated, type VIII, alpha)
- Sh3gl2 (SH3-domain GRB2-like 2)
- Sirpa (signal-regulatory protein alpha)
- Slc12a5 (solute carrier family 12, member 5)
- Slc4a10 (solute carrier family 4, sodium bicarbonate cotransporter-like, member 10)
- Slc6a17 (solute carrier family 6 (neurotransmitter transporter), member 17)
- Slc8a1 (solute carrier family 8 (sodium/calcium exchanger), member 1)
- Smim13 (small integral membrane protein 13)
- Spock1 (sparc/osteonectin, cwcv and kazal-like domains proteoglycan 1)
- Srrm3 (serine/arginine repetitive matrix 3)
- St6galnac5 (ST6 (alpha-N-acetyl-neuraminyl-2,3-beta-galactosyl-1,3)-N-acetylgalactosaminide alpha-2,6-sialyltransferase 5)
- Stmn1 (stathmin 1)
- Stx1b (syntaxin 1B)
- Sult4a1 (sulfotransferase family 4A, member 1)
- Syt7 (synaptotagmin VII)
- Tenm4 (teneurin transmembrane protein 4)
- Tmem132b (transmembrane protein 132B)
- Tpi1 (triosephosphate isomerase 1)
- Trim9 (tripartite motif-containing 9)
- Trio (triple functional domain (PTPRF interacting))
- Tsc22d1 (TSC22 domain family, member 1)
- Tuba4a (tubulin, alpha 4A)
- Uchl1 (ubiquitin carboxy-terminal hydrolase L1)
- Zfp365 (zinc finger protein 365)
